Organism: Mus musculus
Source: Gene Ontology annotations
Aspect: biological process
Evidence codes: IBA biological aspect of ancestor; IDA direct assay; IEA electronic annotation; IMP mutant phenotype; ISO sequence orthology; ISS sequence or structural similarity

Genes annotated directly (3):
- Trpm4 (transient receptor potential cation channel, subfamily M, member 4): involved in, ISS; IEA; ISO
- Tnfrsf1b (tumor necrosis factor receptor superfamily, member 1b): involved in, IMP (occurs in macrophage; occurs in spleen; occurs in microglial cell; occurs in spleen) PMID:28052249; IBA
- Ccr2 (C-C motif chemokine receptor 2): involved in, IMP PMID:28507030

Shown not to apply (1):
- Ccl20 (C-C motif chemokine ligand 20): involved in, IDA PMID:19050256

Further genes annotated to more specific terms (38):
- B2m (beta-2 microglobulin)
- Cd81 (CD81 antigen)
- Il6 (interleukin 6)
- Rsad2 (radical S-adenosyl methionine domain containing 2)
- Smad7 (SMAD family member 7)
- Il1b (interleukin 1 beta)
- Traf6 (TNF receptor-associated factor 6)
- Sash3 (SAM and SH3 domain containing 3)
- Traf2 (TNF receptor-associated factor 2)
- Ifng (interferon gamma)
- Gata3 (GATA binding protein 3)
- Nmur1 (neuromedin U receptor 1)
- Map3k7 (mitogen-activated protein kinase kinase kinase 7)
- Arid5a (AT-rich interaction domain 5A)
- Tnfsf4 (tumor necrosis factor (ligand) superfamily, member 4)
- Malt1 (MALT1 paracaspase)
- Ifnb1 (interferon beta 1, fibroblast)
- Fzd5 (frizzled class receptor 5)
- Arg1 (arginase, liver)
- Cd55 (CD55 molecule, decay accelerating factor for complement)
- Slamf1 (signaling lymphocytic activation molecule family member 1)
- Xcl1 (chemokine (C motif) ligand 1)
- Prkcz (protein kinase C, zeta)
- Vsir (V-set immunoregulatory receptor)
- Sectm1a (secreted and transmembrane 1A)
- Foxp3 (forkhead box P3)
- Il18 (interleukin 18)
- Hfe (homeostatic iron regulator)
- Il18r1 (interleukin 18 receptor 1)
- Cd55b (CD55 molecule, decay accelerating factor for complement B)
- Dennd1b (DENN domain containing 1B)
- Cd7 (CD7 antigen)
- Nlrp3 (NLR family, pyrin domain containing 3)
- Il4 (interleukin 4)
- Nmu (neuromedin U)
- Il1r1 (interleukin 1 receptor, type I)
- Sectm1b (secreted and transmembrane 1B)
- Tbx21 (T-box 21)

GO term: regulation of T cell cytokine production
Any process that modulates the frequency, rate, or extent of T cell cytokine production.
Identifier: GO:0002724
Synonyms: regulation of T lymphocyte cytokine production; regulation of T-cell cytokine production; regulation of T-lymphocyte cytokine production
Parent terms: is a regulation of T cell mediated immunity; is a regulation of cytokine production involved in immune response
Regulates: regulates T cell cytokine production
Child terms with annotated genes: negative regulation of T cell cytokine production (8); positive regulation of T cell cytokine production (32); regulation of T-helper 2 cell cytokine production (12); regulation of T-helper 1 cell cytokine production (8)
